Organism: Homo sapiens
Source: miEAA, GO Annotations indirect mature

microRNAs (103):
- hsa-miR-211-5p
- hsa-miR-940
- hsa-miR-4755-5p
- hsa-miR-526b-3p
- hsa-miR-6758-5p
- hsa-miR-877-5p
- hsa-miR-324-5p
- hsa-miR-623
- hsa-miR-600
- hsa-miR-1301-3p
- hsa-miR-107
- hsa-miR-4779
- hsa-miR-7151-3p
- hsa-miR-6758-3p
- hsa-miR-4439
- hsa-miR-31-5p
- hsa-miR-3153
- hsa-miR-374a-5p
- hsa-miR-200b-5p
- hsa-miR-219a-5p
- hsa-miR-561-3p
- hsa-miR-204-5p
- hsa-miR-552-3p
- hsa-miR-302c-5p
- hsa-miR-519d-3p
- hsa-miR-93-5p
- hsa-miR-483-5p
- hsa-miR-302b-5p
- hsa-miR-500a-5p
- hsa-miR-495-3p
- hsa-miR-6715b-3p
- hsa-miR-6516-5p
- hsa-miR-548at-5p
- hsa-miR-200a-5p
- hsa-miR-6857-3p
- hsa-miR-4446-5p
- hsa-miR-6739-5p
- hsa-miR-3122
- hsa-miR-5047
- hsa-miR-133b
- hsa-miR-548e-5p
- hsa-miR-3609
- hsa-miR-378a-3p
- hsa-miR-6830-5p
- hsa-miR-7106-5p
- hsa-miR-6783-5p
- hsa-miR-193b-3p
- hsa-miR-1236-3p
- hsa-miR-501-5p
- hsa-miR-3175
- hsa-miR-139-3p
- hsa-miR-6895-5p
- hsa-miR-4646-3p
- hsa-miR-6856-5p
- hsa-miR-106b-5p
- hsa-miR-103a-3p
- hsa-miR-4782-3p
- hsa-miR-639
- hsa-miR-17-5p
- hsa-miR-3136-5p
- hsa-miR-4692
- hsa-miR-125a-3p
- hsa-miR-329-5p
- hsa-miR-32-3p
- hsa-miR-20a-5p
- hsa-miR-106a-5p
- hsa-miR-3185
- hsa-miR-4471
- hsa-miR-4748
- hsa-miR-8059
- hsa-miR-4269
- hsa-miR-4464
- hsa-miR-943
- hsa-miR-6766-3p
- hsa-miR-138-5p
- hsa-miR-6832-3p
- hsa-miR-302d-5p
- hsa-miR-6733-5p
- hsa-miR-4742-5p
- hsa-miR-374b-5p
- hsa-miR-20b-5p
- hsa-miR-4513
- hsa-miR-4514
- hsa-miR-6715b-5p
- hsa-miR-4790-3p
- hsa-miR-223-5p
- hsa-miR-548ah-5p
- hsa-miR-4796-3p
- hsa-miR-6809-5p
- hsa-miR-3913-5p
- hsa-miR-6855-3p
- hsa-miR-4433b-5p
- hsa-miR-6835-3p
- hsa-miR-887-5p
- hsa-miR-7156-3p
- hsa-miR-450a-1-3p
- hsa-miR-765
- hsa-miR-605-3p
- hsa-miR-5688
- hsa-miR-1292-5p
- hsa-miR-5006-3p
- hsa-miR-4477a
- hsa-miR-6513-5p

microRNA set: glomerular epithelium development (GO:0072010)
